Organism: Homo sapiens
Source: Rat Genome Database disease ontology annotations
Evidence codes: EXP inferred from experiment; IAGP association of genotype and phenotype

Genes annotated directly (1):
- BRIP1 (BRCA1 interacting DNA helicase 1): EXP from CTD; IAGP from ClinVar; IAGP from OMIM; 29 more

Disease: Fanconi anemia complementation group J
A Fanconi anemia that has material basis in homozygous or compound heterozygous mutation in the BRIP1 gene on chromosome 17q22.
Identifier: DOID:0111097
Synonyms: FANCJ
Parent terms: is a monogenic disease; is a Fanconi anemia
